Gene set: negative regulation of cell cycle (GO:0045786)
Species: Danio rerio
Database: FishEnrichr library GO Biological Process GeneRIF Predicted zscore
Set type: genes predicted for the term from their co-expression with genes already linked to it

Genes (120):
- prpf8 (pre-mRNA processing factor 8)
- prim1 (DNA primase subunit 1)
- sall4 (spalt-like transcription factor 4)
- akap12b (A-kinase anchoring protein 12b)
- apela (apelin receptor early endogenous ligand)
- slc16a1b (solute carrier family 16 member 1b)
- ruvbl2 (RuvB-like AAA ATPase 2)
- rarab (retinoic acid receptor, alpha b)
- pcna (proliferating cell nuclear antigen)
- selenoh (selenoprotein H)
- cdk2 (cyclin dependent kinase 2)
- vox (ventral homeobox)
- tor1 (torsin family 1)
- ncaph (non-SMC condensin I complex, subunit H)
- dhfr (dihydrofolate reductase)
- mych (myelocytomatosis oncogene homolog)
- nolc1 (nucleolar and coiled-body phosphoprotein 1)
- utp25 (UTP25 small subunit processor component)
- racgap1 (Rac GTPase activating protein 1)
- ryk (receptor like tyrosine kinase)
- ccnd1 (cyclin D1)
- fgfr1a (fibroblast growth factor receptor 1a)
- sox19a (SRY-box transcription factor 19a)
- nusap1 (nucleolar and spindle associated protein 1)
- yap1 (Yes1 associated transcriptional regulator)
- cdx4 (caudal type homeobox 4)
- panx1a (pannexin 1a)
- aurka (aurora kinase A)
- sp5l (Sp5 transcription factor-like)
- sae1 (SUMO1 activating enzyme subunit 1)
- foxi1 (forkhead box i1)
- wee1 (WEE1 G2 checkpoint kinase)
- gpc4 (glypican 4)
- plrg1 (pleiotropic regulator 1)
- cnot8 (CCR4-NOT transcription complex, subunit 8)
- vangl2 (VANGL planar cell polarity protein 2)
- ctnna1 (catenin alpha 1)
- actl6a (actin like 6A)
- tbx16 (T-box transcription factor 16)
- uhrf1 (ubiquitin-like with PHD and ring finger domains 1)
- ccne1 (cyclin E1)
- etv4 (ETS variant transcription factor 4)
- ttk (ttk protein kinase)
- desi2 (desumoylating isopeptidase 2)
- rap1aa (RAP1A, member of RAS oncogene family a)
- ror2 (receptor tyrosine kinase-like orphan receptor 2)
- dvl2 (dishevelled segment polarity protein 2)
- dkc1 (dyskerin pseudouridine synthase 1)
- eftud2 (elongation factor Tu GTP binding domain containing 2)
- wls (Wnt ligand secretion mediator)
- dld (deltaD)
- nog1 (noggin 1)
- gspt1l (G1 to S phase transition 1, like)
- fgf3 (fibroblast growth factor 3)
- cyp26a1 (cytochrome P450 family 26 subfamily A member 1)
- metap2b (methionyl aminopeptidase 2b)
- hcfc1a (host cell factor C1a)
- lamb1a (laminin subunit beta 1a)
- smo (smoothened, frizzled class receptor)
- stm (starmaker)
- nucleolin (nucleolin multifunctional protein)
- ezh2 (enhancer of zeste 2 polycomb repressive complex 2 subunit)
- elavl1a (ELAV like RNA binding protein 1a)
- sox11b (SRY-box transcription factor 11b)
- chd7 (chromodomain helicase DNA binding protein 7)
- smarcc1a (SWI/SNF related BAF chromatin remodeling complex subunit C1a)
- pes1 (pescadillo ribosomal biogenesis factor 1)
- rac1a (Rac family small GTPase 1a)
- unga (uracil DNA glycosylase a)
- med24 (mediator complex subunit 24)
- ybx1 (Y box binding protein 1)
- alcamb (activated leukocyte cell adhesion molecule b)
- rad21a (RAD21 cohesin complex component a)
- her7 (hairy and enhancer of split related-7)
- ajuba (ajuba LIM protein)
- hells (helicase, lymphoid specific)
- pard6gb (par-6 family cell polarity regulator gamma b)
- esco2 (establishment of sister chromatid cohesion N-acetyltransferase 2)
- foxh1 (forkhead box H1)
- gdf3 (growth differentiation factor 3)
- ncapd2 (non-SMC condensin I complex, subunit D2)
- ddx39ab (DExD-box helicase 39Ab)
- carm1 (coactivator associated arginine methyltransferase 1)
- dtl (denticleless E3 ubiquitin protein ligase adapter)
- ddx27 (DEAD-box helicase 27)
- hes6 (hes family bHLH transcription factor 6)
- pip5k1aa (phosphatidylinositol-4-phosphate 5-kinase, type I, alpha, a)
- prps1a (phosphoribosyl pyrophosphate synthetase 1A)
- tp53 (tumor protein p53)
- sox3 (SRY-box transcription factor 3)
- arf1 (ARF GTPase 1)
- smad5 (SMAD family member 5)
- id1 (inhibitor of DNA binding 1, HLH protein)
- arf5 (ADP-ribosylation factor 5)
- porcnl (porcupine O-acyltransferase like)
- slc43a1a (solute carrier family 43 member 1a)
- tdgf1 (teratocarcinoma-derived growth factor 1)
- e2f7 (E2F transcription factor 7)
- crabp2b (cellular retinoic acid binding protein 2, b)
- bmp2b (bone morphogenetic protein 2b)
- igf2bp1 (insulin like growth factor 2 mRNA binding protein 1)
- snu13b (SNU13 homolog, small nuclear ribonucleoprotein b (U4/U6.U5))
- fbl (fibrillarin rRNA 2'-O-methyltransferase)
- cenpw (centromere protein W)
- snai1a (snail family zinc finger 1a)
- hdac1 (histone deacetylase 1)
- cdc25b (cell division cycle 25B)
- ctcf (CCCTC-binding factor (zinc finger protein))
- cdt1 (chromatin licensing and DNA replication factor 1)
- smarca4a (SWI/SNF related BAF chromatin remodeling complex subunit ATPase 4a)
- gsc (goosecoid)
- gar1 (GAR1 ribonucleoprotein)
- aurkb (aurora kinase B)
- eif4ebp3l (eukaryotic translation initiation factor 4E binding protein 3, like)
- ssrp1a (structure specific recognition protein 1a)
- cers2b (ceramide synthase 2b)
- cad (carbamoyl-phosphate synthetase 2, aspartate transcarbamylase, and dihydroorotase)
- fzd7a (frizzled class receptor 7a)
- pou5f3 (POU domain, class 5, transcription factor 3)
- ruvbl1 (RuvB-like AAA ATPase 1)
